Gene set: krab
Species: Homo sapiens
Database: Harmonizome dataset GeneRIF Biological Term Annotations
Set type: biological term
Association: gene-biological term associations from literature-supported statements describing functions of genes
Measurement: association by literature curation

Genes (13):
MYC ZNF268 ZNF350 TRIM28 MAGEA3 ZNF746 SETDB1 ZNF133 PIAS1 ZNF263 ZNF274 SRY MAS1
